Disease: Overbite
Species: Homo sapiens
Database: Rat Genome Database disease ontology annotations
Description: A malocclusion in which maxillary incisor and canine teeth project over the mandibular teeth excessively. The overlap is measured perpendicular to the occlusal plane and is also called vertical overlap. When the overlap is measured parallel to the occlusal plane it is referred to as overjet.
Identifier: DOID:9008805
Synonyms: Deep Bite; Deep Bites; Dental Overjet; Dental Overjets; Incisor Protrusion; Incisor Protrusions
Parent terms: is a Malocclusion, Angle Class II
Evidence codes: IAGP association of genotype and phenotype

Genes annotated directly (1):
- ASXL3 (ASXL transcriptional regulator 3): IAGP from ClinVar PMID:25741868
